# interleukin-13-mediated signaling pathway

Organism: Homo sapiens
Source: Gene Ontology annotations
Aspect: biological process
Evidence codes: IDA direct assay; ISS sequence or structural similarity

The series of molecular signals initiated by interleukin-13 binding to its receptor on the surface of a target cell, and ending with the regulation of a downstream cellular process, e.g. transcription.

Genes annotated directly (7):
- CD300LF (CD300 molecule like family member f): involved in, ISS
- IL13 (interleukin 13): involved in, IDA (has input IL13) PMID:12574355; IDA PMID:18243101; IDA PMID:32497050; IDA PMID:8096327
- IL13RA1 (interleukin 13 receptor subunit alpha 1): involved in, IDA PMID:18243101; IDA PMID:9013879
- IL13RA2 (interleukin 13 receptor subunit alpha 2): involved in, IDA PMID:16327802
- IL4R (interleukin 4 receptor): involved in, IDA PMID:18243101; IDA PMID:9013879
- JAK1 (Janus kinase 1): involved in, IDA PMID:10702271
- STAT6 (signal transducer and activator of transcription 6): involved in, IDA PMID:26246572

Complexes and other annotated entities (1):
- Interleukin-13 receptor-ligand alpha 1 complex: involved in, IDA PMID:18243101

Identifier: GO:0035772
Synonyms: IL-13-mediated signaling pathway; interleukin-13-mediated signalling pathway
Parent terms: is a cytokine-mediated signaling pathway; part of cellular response to interleukin-13
